Gene list: Luteinizing Hormone
Species: Homo sapiens
Database: Enrichr library PhenGenI Association 2021
Set type: genes mapped to variants associated with a trait
Resource: https://www.ncbi.nlm.nih.gov/gap/phegeni

Genes (29):
- RALGPS2 (Ral GEF with PH domain and SH3 binding motif 2)
- USP10 (ubiquitin specific peptidase 10)
- LINC01947 (long independently transcribed non-coding RNA 1947)
- LINC00558 (long independently transcribed non-coding RNA 558)
- CCNA2 (cyclin A2)
- SALL1 (spalt like transcription factor 1)
- MIR4424 (microRNA 4424)
- TRE-TTC2-2 (tRNA-Glu (anticodon TTC) 2-2)
- UNGP1 (uracil-DNA glycosylase pseudogene 1)
- IRS1 (insulin receptor substrate 1)
- LOC102723403 (uncharacterized LOC102723403)
- NBEA (neurobeachin)
- RPS3AP46 (RPS3A pseudogene 46)
- FAM216B (family with sequence similarity 216 member B)
- CTTNBP2 (cortactin binding protein 2)
- MRGPRX1 (MAS related GPR family member X1)
- SERPINB11 (serpin family B member 11)
- RPLP0P9 (ribosomal protein lateral stalk subunit P0 pseudogene 9)
- SERPINB7 (serpin family B member 7)
- TNFSF11 (TNF superfamily member 11)
- LINC00929 (long independently transcribed non-coding RNA 929)
- FSHB (follicle stimulating hormone subunit beta)
- KCNS3 (potassium voltage-gated channel modifier subfamily S member 3)
- LSM8 (LSM8 homolog, U6 small nuclear RNA associated)
- KCNA4 (potassium voltage-gated channel subfamily A member 4)
- MRGPRX2 (MAS related GPR family member X2)
- MIR5580 (microRNA 5580)
- SORCS2 (sortilin related VPS10 domain containing receptor 2)
- ZNF646P1 (zinc finger protein 646 pseudogene 1)
